Set: White Matter
Species: Homo sapiens
Database: Enrichr library PhenGenI Association 2021
Set type: genes mapped to variants associated with a trait
Resource: https://www.ncbi.nlm.nih.gov/gap/phegeni

Genes (86):
TBK1, YWHAQP9, FAM169BP, FRRS1, RPL39P9, GNA13, FLJ45513, FA2H, NEFM, ISCA1P1, NRCAM, KLHL42, MACROD2-AS1, TRABD2B, ZNF16, EFEMP1, CDH13, CHRM3, HTR7, GNA12, PMF1, LOC101927627, PTHLH, TMEM239, DPPA3,
CAMK2D, DCAKD, ADAM7, RPS6P13, MYT1L-AS1, MRPS36P3, EVL, SLC4A8, QRICH2, DLX4, RASSF3, PTPRD, PCDH7, CNNM2, ARRDC4, C10orf143, PCED1A, NEURL1, ZFP36L2, ARID1A, KCNB1, ITPRID1, HTR1A, PDCD11, NBEAL1,
PPARGC1A, LPP, DAB1, CDH2, CARD11, LINC01250, AMZ2P1, LINC01579, LOC101928764, COL4A2, LINC01139, C1QL1, RPL23AP22, PA2G4P3, AHCYL2, GAS1, TRIM65, PMF1-BGLAP, MPHOSPH6, LOC100505841, TRI-TAT2-1, EEF1A1P14, ADAMTS9-AS2, ADAMTS18, CLDN23,
TRIM47, IGSF11, PRAG1, MACROD2, HAS2-AS1, CDC42P6, EPS15L1, SH3PXD2A, PTMAP8, DUSP10, CRBN
